Adipose-L1-Endothelial
Homo sapiens, Enrichr library Azimuth 2023

Set type: marker genes of a cell type
Resource: https://azimuth.hubmapconsortium.org/

Genes (9):
ADGRL4 PTPRM PTRB JAM2 BTNL9 CADM2 LDB2 ANO2 VWF
